# male meiosis I

Organism: Drosophila melanogaster
Source: Gene Ontology annotations
Aspect: biological process
Evidence codes: IMP mutant phenotype

A cell cycle process comprising the steps by which a cell progresses through male meiosis I, the first meiotic division in the male germline.

Genes annotated directly (11):
- Klp67A (Kinesin-like protein at 67A): involved in, IMP PMID:13679514
- tef (teflon): involved in, IMP PMID:11139508
- mia (meiosis I arrest): involved in, IMP PMID:8620860
- tomb (tombola): acts upstream of positive effect, IMP PMID:17360778
- mod(mdg4) (modifier of mdg4): involved in, IMP PMID:17277376
- Rae1 (Rae1): involved in, IMP PMID:23788425
- uno (univalents only): involved in, IMP PMID:33001976
- aly (always early): involved in, IMP PMID:8620860
- can (cannonball): involved in, IMP PMID:8620860
- orb2 (orb2): involved in, IMP PMID:23209437
- sa (spermatocyte arrest): involved in, IMP PMID:8620860

Identifier: GO:0007141
Synonyms: male meiosis I nuclear division
Parent terms: is a meiosis I; is a male meiotic nuclear division
Child terms with annotated genes: spindle assembly involved in male meiosis I (1)
